epinephrine
Homo sapiens, DSigDB

Evidence: approved drug, PubChem bioassay activity

Targets (23):
- ADRA1A (adrenoceptor alpha 1A)
- ADRA1B (adrenoceptor alpha 1B)
- ADRA1D (adrenoceptor alpha 1D): IC50 0.449 uM
- ADRA2A (adrenoceptor alpha 2A): EC50 0.3 uM; IC50 0.737 uM
- ADRA2B (adrenoceptor alpha 2B): EC50 0.3 uM; IC50 0.869 uM
- ADRA2C (adrenoceptor alpha 2C): EC50 0.3 uM; IC50 2.449 uM
- ADRB1 (adrenoceptor beta 1)
- ADRB2 (adrenoceptor beta 2): IC50 0.284 uM; Kd 0.63 uM; Kd 0.63096 uM
- ADRB3 (adrenoceptor beta 3): EC50 0.031 uM; EC50 0.049 uM
- CA1 (carbonic anhydrase 1)
- CA14 (carbonic anhydrase 14)
- CA4 (carbonic anhydrase 4)
- CYP1A2 (cytochrome P450 family 1 subfamily A member 2)
- DRD1 (dopamine receptor D1): Potency 0.1636 uM; Potency 2.5119 uM
- FEN1 (flap structure-specific endonuclease 1): Potency 10.6213 uM
- GAPDH (glyceraldehyde-3-phosphate dehydrogenase)
- HIF1A (hypoxia inducible factor 1 subunit alpha): Potency 1.5849 uM
- MAPT (microtubule associated protein tau): Potency 7.9433 uM; Potency 12.5893 uM; Potency 14.1254 uM
- MTOR (mechanistic target of rapamycin kinase): Potency 26.1216 uM
- NFE2L2 (NFE2 like bZIP transcription factor 2): Potency 48.5577 uM
- POLK (DNA polymerase kappa): Potency 1.9953 uM; Potency 2.6679 uM; Potency 7.0795 uM
- TDP1 (tyrosyl-DNA phosphodiesterase 1): Potency 8.4144 uM; Potency 11.8856 uM
- VDR (vitamin D receptor): Potency 31.6228 uM
